Gene list: e2f7
Organism: Homo sapiens
Source: Harmonizome dataset GeneRIF Biological Term Annotations
Set type: biological term
Association: gene-biological term associations from literature-supported statements describing functions of genes
Measurement: association by literature curation
E2F transcription factor 7. E2F transcription factors, such as E2F7, play an essential role in the regulation of cell cycle progression (Di Stefano et al., 2003 [PubMed 14633988]).[supplied by OMIM, May 2008] (NCBI Entrez Gene Database, 144455)

Genes (9):
- CTBP2 (C-terminal binding protein 2)
- E2F1 (E2F transcription factor 1)
- E2F7 (E2F transcription factor 7)
- E2F8 (E2F transcription factor 8)
- MIR26A1 (microRNA 26a-1)
- RB1 (RB transcriptional corepressor 1)
- SP1 (Sp1 transcription factor)
- TGM1 (transglutaminase 1)
- TP53 (tumor protein p53)
